Organism: Drosophila melanogaster
Source: Alliance of Genome Resources disease annotations
Evidence codes: IEA electronic annotation

Associated genes (1):
- ND-MLRQ (NADH dehydrogenase (ubiquinone) MLRQ subunit): implicated via orthology, IEA based on COXFA4 (Hsa)

Disease: mitochondrial complex IV deficiency nuclear type 21
A COX deficiency, benign infantile mitochondrial myopathy that has material basis in homozygous mutation in the NDUFA4 gene on chromosome 7p21.3.
Identifier: DOID:0070506
Synonyms: MC4DN21; NDUFA4-RELATED CONDITION
Parent terms: is a autosomal recessive disease; is a COX deficiency, benign infantile mitochondrial myopathy
